Transcription factor: Hey1 (hairy/enhancer-of-split related with YRPW motif 1)
Species: Mus musculus
Database: TFLink, small-scale evidence

Targets (6):
- Gata4 (GATA binding protein 4): chromatin immunoprecipitation assay, inferred by curator [GTRD, TRRUST]; PMID 16199874, 29087512, 27924024
- Runx2 (runt related transcription factor 2): chromatin immunoprecipitation assay, inferred by curator [GTRD, TRRUST]; PMID 18986983, 29087512, 27924024
- Nppa (natriuretic peptide type A): inferred by curator [TRRUST]; PMID 16199874, 29087512
- Id1 (inhibitor of DNA binding 1, HLH protein): inferred by curator [TRRUST]; PMID 29087512, 14739937
- Olig2 (oligodendrocyte transcription factor 2): chromatin immunoprecipitation assay, inferred by curator [GTRD, TRRUST]; PMID 24425046, 29087512, 27924024
- Gata6 (GATA binding protein 6): chromatin immunoprecipitation assay, inferred by curator [GTRD, TRRUST]; PMID 16199874, 29087512, 27924024
